Compound: ELIGLUSTAT
Species: Homo sapiens
Database: Probes & Drugs

Targets (4):
- HTR1A (5-hydroxytryptamine receptor 1A): biochemical pActivity 4.84
- OPRM1 (opioid receptor mu 1): biochemical pActivity 4.85
- PTGS1 (prostaglandin-endoperoxide synthase 1): biochemical pActivity 4.79
- UGCG (UDP-glucose ceramide glucosyltransferase): inhibitor; biochemical pActivity 7.8; cellular pActivity 7.4; drug target
